Organism: Homo sapiens
Source: ChEA3 tissue library, urinary
Content: genes co-expressed with the factor in samples of this tissue

Co-expressed genes (300):
ZNF443, ZDHHC20, ZNF799, DHRS2, ZNF700, ARFGEF3, POF1B, ATP8B1, ZNF436, ZNF626, RP11-255H23.2, ZNF816, ACOX3, TBX3, ZNF440, ZNF91, ZNF846, ZNF680, CTD-2331H12.5, ACER2, GCNT4, NT5C2, ZNF600, BNIP3P39, BNIP3P8,
ZNF468, SGPL1, FER1L4, MYCL, CAB39L, VSIG2, HPGD, SH2D4A, STYK1, VIPR1, EHF, RP11-507K12.1, ZNF525, BICDL2, NIPAL1, BNIP3P24, ZNF561, COP1, LCOR, CCSER1, IKZF2, ZNF217, ZNF737, SH3TC2, ADAM10,
PPARG, CYP4B1, ATP2C2, ZNF41, TMEM87B, CYP4F12, CYP4Z2P, LRRC1, TRAK1, ZNF586, PARP4, SPINK1, SERINC5, PTK6, DENND2D, FOXA1, GRHL3, SPIDR, CD2AP, KB-1562D12.3, PTK2, BCAS1, PIK3C2B, TMEM181, ZNF528,
ZNF33BP1, CDH1, ARHGAP32, TANC2, CRIPTOP5, RPL37P1, ZNF254, PLA2G2F, ICA1, CROT, TMEM97, PPFIBP2, RALGAPA2, NPAS2, TMEM154, ENTPD3, ZNF486, ZNF107, PDE10A, USP31, ZNF808, PRELID2, SPAG1, NPEPPS, PADI3,
VSIG10, TBC1D30, SPTSSB, PPP1R3C, ST3GAL5, OXR1, TC2N, EVPL, ZNF321P, HAS3, SNX14, NDUFS5P1, CYP4F22, ZNF682, CDC42EP3P1, OSBPL2, RP11-420A21.1, INPP4B, ZNF559-ZNF177, KRTAP5-9, RP5-1049G16.4, CTD-3116E22.6, CTD-2331H12.8, LYPD6B, ZNF28,
RALGAPB, BNIP3P26, SNX31, ARFGEF2, RP11-22C11.1, BNIP3P10, AC006539.3, DDI2, CH17-258A22.4, SLC23A2, EXOC6B, HECTD2, AP000350.6, PLXNB3, ACP6, BRAF, ZNF702P, BTBD16, ZNF572, ZMYND8, TMEM165, RNF128, LLNLF-18A12.1, APOL1, DGKH,
AHR, SLC68A2P, ACOXL, TMEM184A, PIGZ, ACSL5, RP11-8L18.3, SDR42E1, IQANK1, FRY, ATOSA, CD46, TBC1D3B, ERBB3, ESRP1, ZNF552, ZNF211, ADAD1P2, TNFAIP2, CAPN14, POGK, BLCAP, BNIP3P11, AC091492.2, PMS2P3,
KLF5, PSD3, RP11-556O9.4, RP11-180P8.4, GRHL2, DTX4, RP1-95L4.2, RP11-255H23.5, ZNF701, FSBP, ARHGAP12, SLC38A1, ARHGAP27, ACOX1, MEAK7, BRWD1P3, RP11-269G24.7, SLC20A1, ZNF439, LYPLA1, TMC7, KB-1562D12.2, USP3, SLX4IP, TBL1XR1,
C1orf116, ZDHHC13, CXADR, MYOF, RP11-927P21.5, RP11-488L18.4, ESRP2, KRT20, DGAT2, QSOX1, ZNF93, PIGN, RPS27P1, PIGG, ZNF564, SIDT1, ZNF75BP, SCCPDH, PGM2, B3GNT3, SRC, PLB1, SACK1B, RP11-22B10.3, LRATD1,
ZNF223, REL, IPO5P1, MFSD6, RP11-143H17.1, TMEM87A, ZNF160, CTC-493P15.2, RP11-474D14.2, ZNF69, BNIP3P25, FRG1KP, BHLHE41, LONP2, SLC38A2, GPR15LG, TPM3P9, FAM185A, CYP4F23P, MPZL2, ARFGEF1, ATF7IP2, EFCAB13, BMP3, LYPD6,
PGAP1, RPL9P30, RAB15, SAMD12, ZNF845, ZNF175, RP11-708J19.3, RAB27B, RAB11A, AC091069.1, GPD2, IL20RA, TRMT2B, RP11-332O19.2, RP11-705C15.2, IL9R, DUOXA1, ZNF252P, INPP4A, ZNF257, ZBTB7C, CTB-78O21.1, AL590762.10, ZNF81, RP1-315G1.1,
CAST, NF1, NIPAL2, RP11-313P13.4, VN1R78P, RP11-269G24.8, BNIP3P16, RAPGEFL1, ENTPD7, MAP3K5, PLEKHG6, ZNF726, DYNC1I1, AC008746.5, CARD11, LDAF1, CYP4A43P, EMP2, KRT87P, SSH3, LIMD1, LNX2, DENND4C, SPG11, ZNF433

Transcription factor: ZNF823 (zinc finger protein 823)
